Additional crus of antihelix
Homo sapiens, Human Phenotype Ontology gene annotations

Supernumerary ridge or crus of the ear arising from the antihelix.

Identifier: HP:0011235
Parent terms: is a Abnormal antihelix morphology
Child terms with annotated genes: Stahl ear (3)

Genes with this phenotype in their diseases (1):
- SCNM1 (sodium channel modifier 1): orofaciodigital syndrome 19 (OMIM:620107, 1/4)

Further genes annotated to more specific terms (3):
- SALL1 (spalt like transcription factor 1)
- SEPHS1 (selenophosphate synthetase 1)
- SLC16A2 (solute carrier family 16 member 2)
